Set: Other types of O-glycan biosynthesis
Species: Drosophila melanogaster
Database: FlyEnrichr library KEGG 2019
Set type: genes taking part in a curated pathway

Genes (13):
tw, shams, rumi, O-fut2, CG31915, CG31139, sxc, Eogt, SiaT, fng, CG9109, O-fut1, rt
